# NELF complex

Organism: Canis lupus familiaris
Source: Gene Ontology annotations
Aspect: cellular component
Evidence codes: IBA biological aspect of ancestor; IEA electronic annotation

A complex of five proteins, designated NELF-A, -B, -C, -D, and -E in human, that can physically associate with RNP polymerase II to induce transcriptional pausing.

Genes annotated directly (4):
- NELFE (negative elongation factor complex member E): part of, IEA
- NELFCD (negative elongation factor complex member C/D): part of, IBA; IEA
- NELFA (negative elongation factor complex member A): part of, IBA; IEA
- NELFB (negative elongation factor complex member B): part of, IBA; IEA

Identifier: GO:0032021
Synonyms: negative elongation factor complex
Parent terms: is a transcription elongation factor complex
